Organism: Candida albicans SC5314
Source: Gene Ontology annotations
Aspect: cellular component
Evidence codes: IBA biological aspect of ancestor

Genes annotated directly (3):
- CAALFM_C202120WA (RNA polymerase specificity factor): part of, IBA
- CAALFM_C702160WA (uncharacterized protein): part of, IBA
- RPO41: part of, IBA

GO term: mitochondrial DNA-directed RNA polymerase complex
A DNA-directed RNA polymerase complex located in the mitochondrion. Mitochondrial RNA polymerase is composed of two subunits, a catalytic core, which resembles the enzymes from bacteriophage T7 and T3, and a specificity factor required for promoter recognition, which is similar to members of the eubacterial sigma factor family. In S. cerevisiae, these are encoded by the nuclear genes RPO41 and MTF1 and the specificity factor, required for promoter recognition and initiation, is not present in the elongating form.
Identifier: GO:0034245
Synonyms: mitochondrial RNA polymerase holoenzyme complex
Parent terms: is a DNA-directed RNA polymerase complex; is a mitochondrial protein-containing complex
